Organism: Mus musculus
Source: miEAA, miRTarBase mature

microRNAs (3):
- mmu-miR-3065-5p
- mmu-miR-495-3p
- mmu-miR-1192

microRNA set: Fubp3
